XY body
Homo sapiens, Gene Ontology annotations

A structure found in a male mammalian spermatocyte containing an unpaired X chromosome that has become densely heterochromatic, silenced and localized at the nuclear periphery.

Identifier: GO:0001741
Parent terms: is a sex chromosome
Aspect: cellular component
Evidence codes: IEA electronic annotation

Genes annotated directly: located in, IEA (15):
BIRC2, BRCA1, DMRTC2, DNMT3A, ESCO2, H2AX, HSF5, MAEL, PBX4, PLK4, SIN3B, SMARCB1, SMARCC1, SPDYA, UBE2B
